# double-strand break repair via homologous recombination

Organism: Pseudomonas aeruginosa PAO1
Source: Gene Ontology annotations
Aspect: biological process
Evidence codes: IEA electronic annotation

The error-free repair of a double-strand break in DNA in which the broken DNA molecule is repaired using homologous sequences. A strand in the broken DNA searches for a homologous region in an intact chromosome to serve as the template for DNA synthesis. The restoration of two intact DNA molecules results in the exchange, reciprocal or nonreciprocal, of genetic material between the intact DNA molecule and the broken DNA molecule.

Genes annotated directly (3):
- recB (exodeoxyribonuclease V subunit beta): involved in, IEA
- recC (exodeoxyribonuclease V subunit gamma): involved in, IEA
- recD (exodeoxyribonuclease V subunit alpha): involved in, IEA

Identifier: GO:0000724
Synonyms: HDR; homologous recombinational repair; homology-directed repair; HRR; Rad51-dependent recombinational repair; Rhp51-dependent recombinational repair
Parent terms: is a recombinational repair; is a double-strand break repair
